# Twist1 (twist basic helix-loop-helix transcription factor 1)

Organism: Mus musculus
Source: DoRothEA
Confidence scale: A (highest, curated) to E (lowest, predicted from motifs or co-expression)

Confidence A, negative mode of regulation (4):
Cdh1 Esr1 Srpx Timp1

Confidence A, positive mode of regulation (8):
Mmp2, Cdkn1a, Vegfa, Gli1, Nr2f1, Akt2, Fos, Mdm2
